actin filament severing
Candida albicans SC5314, Gene Ontology annotations

The process in which an actin filament is broken down into smaller filaments.

Identifier: GO:0051014
Synonyms: F-actin severing
Parent terms: is a actin filament-based process
Child terms with annotated genes: actin filament debranching (1)
Aspect: biological process
Evidence codes: IBA biological aspect of ancestor; IEA electronic annotation

Genes annotated directly (2):
- CAALFM_CR03520CA (uncharacterized protein): acts upstream of or within, IEA
- COF1 (cofilin): involved in, IBA

Further genes annotated to more specific terms (1):
CAALFM_C600660CA
